# PYURF

Organism: Homo sapiens
Source: miEAA, miRTarBase mature

microRNAs (9):
- hsa-miR-1537-5p
- hsa-miR-2278
- hsa-miR-31-5p
- hsa-miR-335-5p
- hsa-miR-4690-5p
- hsa-miR-4774-5p
- hsa-miR-548e-5p
- hsa-miR-5579-5p
- hsa-miR-6757-3p
